Organism: Gallus gallus
Source: Gene Ontology annotations
Aspect: molecular function
Evidence codes: IBA biological aspect of ancestor; IEA electronic annotation

Genes annotated directly (3):
- AK9: enables, IBA
- CMPK1: enables, IBA; IEA
- CMPK2: enables, IEA

GO term: UMP kinase activity
Catalysis of the reaction: ATP + UMP = ADP + UDP.
Identifier: GO:0033862
Parent terms: is a nucleoside monophosphate kinase activity
